Gene set: GOBP_CELL_VOLUME_HOMEOSTASIS
Species: Homo sapiens
Database: MSigDB 2026.2.Hs, GO biological process
Description: cell volume homeostasis
Exact source: GO:0006884

Members (30):
- ABCB8 (ATP binding cassette subfamily B member 8)
- ANO6 (anoctamin 6)
- AQP1 (aquaporin 1 (Colton blood group))
- AQP11 (aquaporin 11)
- AQP12A (aquaporin 12A)
- AQP12B (aquaporin 12B)
- AQP4 (aquaporin 4)
- CCDC51 (coiled-coil domain containing 51)
- CLCN3 (Cl-/H+ antiporter 3)
- CLCN6 (Cl-/H+ antiporter 6)
- CLN3 (CLN3 lysosomal/endosomal transmembrane protein, battenin)
- CLNS1A (chloride nucleotide-sensitive channel 1A)
- GNB3 (G protein subunit beta 3)
- GPRC5B (G protein-coupled receptor class C group 5 member B)
- KCNMA1 (potassium calcium-activated channel subfamily M alpha 1)
- LRRC8A (leucine rich repeat containing 8 VRAC subunit A)
- LRRC8E (leucine rich repeat containing 8 VRAC subunit E)
- OXSR1 (oxidative stress responsive kinase 1)
- P2RX7 (purinergic receptor P2X 7)
- SCT (secretin)
- SCTR (secretin receptor)
- SHANK3 (SH3 and multiple ankyrin repeat domains 3)
- SLC12A1 (solute carrier family 12 member 1)
- SLC12A2 (solute carrier family 12 member 2)
- SLC12A4 (solute carrier family 12 member 4)
- SLC12A6 (solute carrier family 12 member 6)
- STK39 (serine/threonine kinase 39)
- TRPV4 (transient receptor potential cation channel subfamily V member 4)
- WNK1 (WNK lysine deficient protein kinase 1)
- WNK3 (WNK lysine deficient protein kinase 3)
